# xenobiotics

Organism: Homo sapiens
Source: DGIdb

Targets (4):
- NR1I2 (nuclear receptor subfamily 1 group I member 2): PharmGKB
- ADRB1 (adrenoceptor beta 1): PharmGKB
- CYP1A2 (cytochrome P450 family 1 subfamily A member 2): PharmGKB
- GSTT1 (glutathione S-transferase theta 1): PharmGKB
